Disease: Rigid spine syndrome
Species: Homo sapiens
Database: Orphanet rare diseases and associated genes
Description: Rigid spine syndrome (RSS) is a slowly progressive childhood-onset congenital muscular dystrophy characterized by contractures of the spinal extensor muscles associated with abnormal posture (limitation of neck and trunk flexure), progressive scoliosis of the spine, early marked cervico-axial muscle weakness with relatively preserved strength and function of the extremities and progressive respiratory insufficiency.
Identifier: ORPHA:97244
Parent terms: is a Congenital muscular dystrophy; is a Qualitative or quantitative defects of desmin; is a Qualitative or quantitative defects of selenoprotein N1

Associated genes (2):
- ACTA1 (actin alpha 1, skeletal muscle): disease-causing germline mutation(s), PMID:25182138
- SELENON (selenoprotein N): disease-causing germline mutation(s), PMID:20301468 PMID:11528383
